Organism: Homo sapiens
Source: Harmonizome dataset GO Molecular Function Annotations 2023
Set type: molecular function
Association: gene-molecular function associations from curated gene annotations
Measurement: association by literature curation

Genes (46):
ABCC9, ADRB2, AKAP9, AKT1, AMIGO1, ARPP19, CAV3, CHP1, DLG1, DPP10, DPP6, DRD4, ENSA, FLNA, KCNAB1, KCNAB2, KCNAB3, KCNE1, KCNE2, KCNE3, KCNE4, KCNE5, KCNIP1, KCNIP2, KCNIP3,
KCNIP4, KCNMB1, KCNMB2, KCNMB3, KCNMB4, KCNS1, KCNS3, KCNV1, LOC102723475, LRRC26, LRRC38, LRRC52, LRRC55, NEDD4L, RASA1, SGK1, SGK2, SGK3, SLC5A3, SUMO1, YWHAE

Gene list: potassium channel regulator activity
Modulates the activity of a potassium channel. (Gene Ontology, GO_0015459)
Link: http://amigo.geneontology.org/amigo/term/GO:0015459
